photoperiodism, flowering
Arabidopsis thaliana, Gene Ontology annotations

A change from the vegetative to the reproductive phase as a result of detection of, or exposure to, a period of light or dark of a given length. The length of the period of light or dark required to initiate the change is set relative to a particular duration known as the 'critical day length'. The critical day length varies between species.

Identifier: GO:0048573
Synonyms: photoperiodic control of flowering time; photoperiodic control of inflorescence development; response to day length, flowering; response to night length, flowering; response to photoperiod, flowering
Parent terms: is a photoperiodism; part of vegetative to reproductive phase transition of meristem
Child terms with annotated genes: long-day photoperiodism, flowering (18); short-day photoperiodism, flowering (4)
Aspect: biological process
Evidence codes: IBA biological aspect of ancestor; IEA electronic annotation; IEP expression pattern; IGI genetic interaction; IMP mutant phenotype

Genes annotated directly (50):
- AT1G47485 (carboxy-terminally encoded peptide protein): involved in, IEP PMID:14573523
- HB16 (homeobox protein 16): acts upstream of or within, IMP PMID:14623244
- LWD2 (Transducin/WD40 repeat-like superfamily protein): acts upstream of or within, IMP PMID:18676661
- AT1G10390 (Nucleoporin autopeptidase): acts upstream of or within, IGI with AT1G59660, FT PMID:31236659 | involved in, IEA
- FT (PEBP (phosphatidylethanolamine-binding protein) family protein): acts upstream of or within, IEP PMID:17446353
- EID1 (F-box family protein): acts upstream of or within, IMP PMID:16412087
- ATU2AF35A (U2 snRNP auxiliary factor small subunit): acts upstream of or within, IMP PMID:16407443 | involved in, IEA
- WNK2 (with no lysine (K) kinase 2): acts upstream of or within, IMP PMID:18761494
- MAF1 (K-box region and MADS-box transcription factor family protein): acts upstream of or within, IMP PMID:18799658
- STO (B-box zinc finger family protein): acts upstream of or within, IMP PMID:24498334
- ADG1 (ADP glucose pyrophosphorylase 1): acts upstream of or within, IMP PMID:18614708
- XTH3 (xyloglucan endotransglucosylase/hydrolase 3): acts upstream of or within, IMP PMID:18799658
- NRT1.1 (nitrate transporter 1.1): acts upstream of or within, IMP PMID:30972097
- HAC1 (histone acetyltransferase of the CBP family 1): acts upstream of or within, IMP PMID:17144897
- NUC (C2H2-like zinc finger protein): acts upstream of or within, IMP PMID:21265895
- CPR5 (CPR5 protein): acts upstream of or within, IMP PMID:18799658
- FBH4 (basic helix-loop-helix (bHLH) DNA-binding superfamily protein): acts upstream of or within, IMP PMID:22334645
- EIF4E (eukaryotic translation initiation factor 4E): acts upstream of or within, IMP PMID:39145515
- U2AF35B (Zinc finger C-x8-C-x5-C-x3-H type family protein): acts upstream of or within, IMP PMID:16407443 | involved in, IEA
- SRO1 (uncharacterized protein): acts upstream of or within, IMP PMID:19625634
- SAR3 (SUPPRESSOR OF AUXIN RESISTANCE 3): involved in, IEA
- TFL2 (uncharacterized protein): acts upstream of or within, IMP PMID:18799658
- PRP39 (Tetratricopeptide repeat (TPR)-like superfamily protein): acts upstream of or within, IMP PMID:17380304
- MBD9 (methyl-CPG-binding domain 9): acts upstream of or within, IMP PMID:16623890
- ATAN11 (Transducin/WD40 repeat-like superfamily protein): acts upstream of or within, IMP PMID:18676661
- JMJ18 (Transcription factor jumonji (jmj) family protein / zinc finger (C5HC2 type) family protein): acts upstream of or within, IMP PMID:22536163
- AT1G18390 (Serine/Threonine kinase family catalytic domain protein): acts upstream of or within, IMP PMID:25533478
- ELF3 (hydroxyproline-rich glycoprotein family protein): acts upstream of or within, IMP PMID:18799658 | involved in, IBA
- CKB4 (casein kinase II beta subunit 4): acts upstream of or within, IMP PMID:17662034
- AT4G33980 (uncharacterized protein): acts upstream of or within, IMP PMID:27837007
- FBH3 (basic helix-loop-helix (bHLH) DNA-binding superfamily protein): acts upstream of or within, IMP PMID:22334645
- J3 (DNAJ homologue 3): acts upstream of or within, IMP PMID:21494090
- ELF5 (proline-rich family protein): acts upstream of or within, IMP PMID:15125772
- AT1G03457 (RNA-binding (RRM/RBD/RNP motifs) family protein): involved in, IMP PMID:23437850
- SAL1 (SAL1 phosphatase-like protein): acts upstream of or within, IMP PMID:19077168
- HSK (homoserine kinase): acts upstream of or within, IMP PMID:15740643
- FIO1 (methyltransferase): acts upstream of or within, IMP PMID:18281507
- NTL8 (NTM1-like 8): involved in, IMP PMID:17410378; IMP PMID:19704545; IBA
- JMJ14 (JUMONJI 14): acts upstream of or within, IMP PMID:20177424 | involved in, IMP PMID:25578968
- TEM1 (AP2/B3 transcription factor family protein): acts upstream of or within, IMP PMID:18718758 | involved in, IBA
- AT1G59660 (Nucleoporin autopeptidase): acts upstream of or within, IGI with AT1G10390, FT PMID:31236659 | involved in, IEA
- RVE8 (Homeodomain-like superfamily protein): acts upstream of or within, IMP PMID:21205033
- AT5G19350 (RNA-binding (RRM/RBD/RNP motifs) family protein): acts upstream of or within, IMP PMID:34919766
- NAC050 (NAC domain containing protein 50): involved in, IMP PMID:25578968; IBA
- WNK8 (with no lysine (K) kinase 8): acts upstream of or within, IMP PMID:18761494
- NAC052 (NAC domain containing protein 52): involved in, IMP PMID:25578968; IMP PMID:28207953; IBA
- COP1 (Transducin/WD40 repeat-like superfamily protein): acts upstream of or within, IMP PMID:18388858
- ELF4 (EARLY FLOWERING-like protein (DUF1313)): acts upstream of or within, IMP PMID:18799658
- WNK5 (with no lysine (K) kinase 5): acts upstream of or within, IMP PMID:18761494
- AT3G09190 (Concanavalin A-like lectin family protein): acts upstream of or within, IMP PMID:18799658

Genes annotated directly: involved in, IBA (7):
- AT5G04395 (NAC transcription factor-like protein)
- EDF3 (ethylene response DNA binding factor 3)
- FUS3 (AP2/B3-like transcriptional factor family protein)
- NAC060 (NAC domain containing protein 60)
- NAC089 (NAC domain containing protein 89)
- RAV1 (uncharacterized protein)
- RAV2 (uncharacterized protein)

Further genes annotated to more specific terms (21):
- ABH1 (ARM repeat superfamily protein)
- ARP4 (actin-related protein 4)
- AT1G22610 (C2 calcium/lipid-binding plant phosphoribosyltransferase family protein)
- AT1G72390 (nuclear receptor coactivator)
- AT3G13670 (Protein kinase family protein)
- CCA1 (circadian clock associated 1)
- CRY2 (cryptochrome 2)
- CUL4 (cullin4)
- FLR1 (Leucine-rich repeat (LRR) family protein)
- FTIP1 (C2 calcium/lipid-binding plant phosphoribosyltransferase family protein)
- GA20OX1 (2-oxoglutarate (2OG) and Fe(II)-dependent oxygenase superfamily protein)
- HB31 (homeobox protein 31)
- LHY (Homeodomain-like superfamily protein)
- NF-YB2 (nuclear factor Y, subunit B2)
- NF-YC3 (nuclear factor Y, subunit C3)
- SPA1 (SPA (suppressor of phyA-105) protein family)
- TCH2 (EF hand calcium-binding protein family)
- TPS1 (trehalose-6-phosphate synthase)
- VOZ1 (vascular plant one zinc finger protein)
- VOZ2 (vascular plant one zinc finger protein 2)
- VRN5 (Fibronectin type III domain-containing protein)
